# epithelial cell maturation

Organism: Mus musculus
Source: Gene Ontology annotations
Aspect: biological process
Evidence codes: IMP mutant phenotype

The developmental process, independent of morphogenetic (shape) change, that is required for an epithelial cell to attain its fully functional state. An epithelial cell is a cell usually found in a two-dimensional sheet with a free surface.

Genes annotated directly (9):
- Akr1b1 (aldo-keto reductase family 1 member B): acts upstream of or within, IMP (results in maturation of kidney collecting duct epithelial cell) PMID:16449351
- Fem1b (fem 1 homolog b): acts upstream of or within, IMP (occurs in epithelium of seminal vesicle) PMID:18816836
- Gja1 (gap junction protein, alpha 1): acts upstream of or within, IMP (occurs in neural tube lateral wall; results in maturation of neurecto-epithelial cell) PMID:16624854; IMP (occurs in neural tube roof plate; results in maturation of neurecto-epithelial cell) PMID:16624854
- Kcne1 (potassium voltage-gated channel, Isk-related subfamily, member 1): acts upstream of or within, IMP PMID:11223304
- Pgr (progesterone receptor): acts upstream of or within, IMP (occurs in mammary gland epithelium; results in maturation of glandular secretory epithelial cell) PMID:14765981; IMP (occurs in mammary gland epithelium; results in maturation of peptide hormone secreting cell) PMID:14765981
- Six3 (sine oculis-related homeobox 3): involved in, IMP PMID:22071110
- Tfcp2l1 (transcription factor CP2-like 1): acts upstream of or within, IMP (occurs in metanephros; results in maturation of duct epithelial cell) PMID:17079272; IMP (occurs in salivary gland; results in maturation of duct epithelial cell) PMID:17079272
- Tmem79 (transmembrane protein 79): involved in, IMP PMID:24060273
- Xbp1 (X-box binding protein 1): acts upstream of or within, IMP (occurs in submandibular gland; results in maturation of acinar cell) PMID:16362047; IMP (occurs in salivary gland epithelium; results in maturation of acinar cell) PMID:16362047; IMP (occurs in exocrine pancreas; results in maturation of acinar cell) PMID:16362047

Further genes annotated to more specific terms (9):
- Esr2 (estrogen receptor 2 (beta))
- Gpat4 (glycerol-3-phosphate acyltransferase 4)
- Tmigd1 (transmembrane and immunoglobulin domain containing 1)
- Foxa1 (forkhead box A1)
- Tgfb1 (transforming growth factor, beta 1)
- Hif1a (hypoxia inducible factor 1, alpha subunit)
- Rfx3 (regulatory factor X, 3 (influences HLA class II expression))
- Hoxb13 (homeobox B13)
- Hoxa5 (homeobox A5)

Identifier: GO:0002070
Parent terms: is a cell maturation; part of epithelial cell development
Child terms with annotated genes: columnar/cuboidal epithelial cell maturation (5); epithelial cell maturation involved in salivary gland development (1); epithelial cell maturation involved in prostate gland development (4); type B pancreatic cell maturation (1)
